microRNA set: GO0021527 spinal cord association neuron differentiation
Species: Homo sapiens
Database: miEAA, miRWalk GO mature

microRNAs (13):
hsa-let-7e, hsa-let-7e-5p, hsa-miR-103a-3p, hsa-miR-122-5p, hsa-miR-128-3p, hsa-miR-132-3p, hsa-miR-15a-5p, hsa-miR-16-5p, hsa-miR-181a-5p, hsa-miR-197-3p, hsa-miR-210-3p, hsa-miR-27b-3p, hsa-miR-34a-5p
